Spinal cord injury
Homo sapiens, Harmonizome dataset WikiPathways Pathways 2024

Link: https://www.wikipathways.org/pathways/WP2431.html
Set type: pathway
Association: protein-pathway associations from curated pathways
Measurement: association by literature curation

Genes (119):
- ACAN (aggrecan)
- AIF1 (allograft inflammatory factor 1)
- ANXA1 (annexin A1)
- APEX1 (apurinic/apyrimidinic endodeoxyribonuclease 1)
- AQP1 (aquaporin 1 (Colton blood group))
- AQP4 (aquaporin 4)
- ARG1 (arginase 1)
- BCAN (brevican)
- BDNF (brain derived neurotrophic factor)
- BTG2 (BTG anti-proliferation factor 2)
- C1QB (complement C1q B chain)
- C5 (complement C5)
- CASP3 (caspase 3)
- CCL2 (C-C motif chemokine ligand 2)
- CCND1 (cyclin D1)
- CCNG1 (cyclin G1)
- CCR2 (C-C motif chemokine receptor 2)
- CD47 (CD47 molecule)
- CDC42 (cell division cycle 42)
- CDK1 (cyclin dependent kinase 1)
- CDK2 (cyclin dependent kinase 2)
- CDK4 (cyclin dependent kinase 4)
- CDKN1B (cyclin dependent kinase inhibitor 1B)
- CHST11 (carbohydrate sulfotransferase 11)
- COL2A1 (collagen type II alpha 1 chain)
- COL4A1 (collagen type IV alpha 1 chain)
- CSPG4 (chondroitin sulfate proteoglycan 4)
- CXCL1 (C-X-C motif chemokine ligand 1)
- CXCL10 (C-X-C motif chemokine ligand 10)
- CXCL2 (C-X-C motif chemokine ligand 2)
- CXCL8 (C-X-C motif chemokine ligand 8)
- E2F1 (E2F transcription factor 1)
- E2F5 (E2F transcription factor 5)
- EFNB2 (ephrin B2)
- EGFR (epidermal growth factor receptor)
- EGR1 (early growth response 1)
- EPHA4 (EPH receptor A4)
- FCGR2A (Fc gamma receptor IIa)
- FKBP1A (FKBP prolyl isomerase 1A)
- FOS (Fos proto-oncogene, AP-1 transcription factor subunit)
- FOXO3 (forkhead box O3)
- GADD45A (growth arrest and DNA damage inducible alpha)
- GAP43 (growth associated protein 43)
- GDNF (glial cell derived neurotrophic factor)
- GFAP (glial fibrillary acidic protein)
- GJA1 (gap junction protein alpha 1)
- GRIN1 (glutamate ionotropic receptor NMDA type subunit 1)
- ICAM1 (intercellular adhesion molecule 1)
- IFNG (interferon gamma)
- IL1A (interleukin 1 alpha)
- IL1B (interleukin 1 beta)
- IL1R1 (interleukin 1 receptor type 1)
- IL2 (interleukin 2)
- IL4 (interleukin 4)
- IL6 (interleukin 6)
- KLK8 (kallikrein related peptidase 8)
- LEP (leptin)
- LGALS3 (galectin 3)
- LILRB3 (leukocyte immunoglobulin like receptor B3)
- LOC102725035 (leukocyte immunoglobulin-like receptor subfamily B member 3)
- LOC107987462 (leukocyte immunoglobulin-like receptor subfamily B member 3)
- LOC110384692
- LTB (lymphotoxin beta)
- LTB4R (leukotriene B4 receptor)
- MAG (myelin associated glycoprotein)
- MAPK1 (mitogen-activated protein kinase 1)
- MAPK3 (mitogen-activated protein kinase 3)
- MBP (myelin basic protein)
- MIF (macrophage migration inhibitory factor)
- MMP12 (matrix metallopeptidase 12)
- MMP9 (matrix metallopeptidase 9)
- MYC (MYC proto-oncogene, bHLH transcription factor)
- NCAN (neurocan)
- NGFR (nerve growth factor receptor)
- NOS1 (nitric oxide synthase 1)
- NOS2 (nitric oxide synthase 2)
- NOX4 (NADPH oxidase 4)
- NR4A1 (nuclear receptor subfamily 4 group A member 1)
- NTN1 (netrin 1)
- OMG (oligodendrocyte myelin glycoprotein)
- PDYN (prodynorphin)
- PLA2G2A (phospholipase A2 group IIA)
- PLA2G5 (phospholipase A2 group V)
- PLA2G6 (phospholipase A2 group VI)
- PLXNA2 (plexin A2)
- PPP3CA (protein phosphatase 3 catalytic subunit alpha)
- PRB1 (proline rich protein BstNI subfamily 1)
- PRB2 (proline rich protein BstNI subfamily 2)
- PRKCA (protein kinase C alpha)
- PTGS2 (prostaglandin-endoperoxide synthase 2)
- PTPRA (protein tyrosine phosphatase receptor type A)
- PTPRZ1 (protein tyrosine phosphatase receptor type Z1)
- RAC1 (Rac family small GTPase 1)
- RB1 (RB transcriptional corepressor 1)
- RGMA (repulsive guidance molecule BMP co-receptor a)
- RHOA (ras homolog family member A)
- RHOB (ras homolog family member B)
- RHOC (ras homolog family member C)
- ROCK2 (Rho associated coiled-coil containing protein kinase 2)
- ROS1 (ROS proto-oncogene 1, receptor tyrosine kinase)
- RTN4 (reticulon 4)
- RTN4R (reticulon 4 receptor)
- SELP (selectin P)
- SEMA6A (semaphorin 6A)
- SLIT1 (slit guidance ligand 1)
- SLIT2 (slit guidance ligand 2)
- SLIT3 (slit guidance ligand 3)
- SOX9 (SRY-box transcription factor 9)
- TACR1 (tachykinin receptor 1)
- TGFB1 (transforming growth factor beta 1)
- TLR4 (toll like receptor 4)
- TNF (tumor necrosis factor)
- TNFSF13 (TNF superfamily member 13)
- TNFSF13B (TNF superfamily member 13b)
- TP53 (tumor protein p53)
- VCAN (versican)
- VIM (vimentin)
- XYLT1 (xylosyltransferase 1)
- ZFP36 (ZFP36 zinc finger CCCH-type)
